Curated Gene Ontology annotations of one organism
Evidence codes: ISS sequence or structural similarity

plasma membrane (cellular component, GO:0005886)
- Q17292 (Rhodopsin): located in, ISS

Organism: Camponotus atriceps
